GO term: fear response
Species: Rattus norvegicus
Database: Gene Ontology annotations
Description: The response of an organism to a perceived external threat.
Identifier: GO:0042596
Synonyms: physiological fear response
Parent terms: is a multicellular organismal response to stress
Child terms with annotated genes: behavioral fear response (47)
Aspect: biological process
Evidence codes: IEA electronic annotation; ISO sequence orthology

Genes annotated directly (2):
- Drd4 (dopamine receptor D4): acts upstream of or within, ISO | involved in, IEA
- Crhr1 (corticotropin releasing hormone receptor 1): involved in, ISO

Genes annotated directly: acts upstream of or within, ISO (10):
Adra2a, Adrb1, Atp1a2, Atp1a3, Bdnf, Cacna1e, Comt, Dbh, Ext1, Grin2b

Further genes annotated to more specific terms (41):
- Brinp1 (BMP/retinoic acid inducible neural specific 1)
- Drd1 (dopamine receptor D1)
- Dbi (diazepam binding inhibitor, acyl-CoA binding protein)
- Als2 (alsin Rho guanine nucleotide exchange factor ALS2)
- Slitrk4 (SLIT and NTRK-like family, member 4)
- Adcyap1 (adenylate cyclase activating polypeptide 1)
- Mapk8ip2 (mitogen-activated protein kinase 8 interacting protein 2)
- Hcrt (hypocretin neuropeptide precursor)
- Deaf1 (DEAF1 transcription factor)
- Htr1a (5-hydroxytryptamine receptor 1A)
- Htr2c (5-hydroxytryptamine receptor 2C)
- Asic1 (acid sensing ion channel subunit 1)
- Mdk (midkine)
- Kctd16 (potassium channel tetramerization domain containing 16)
- Neurod2 (neuronal differentiation 2)
- Lypd1 (Ly6/Plaur domain containing 1)
- Eif4g1 (eukaryotic translation initiation factor 4 gamma 1)
- Rps6kb1 (ribosomal protein S6 kinase B1)
- Mecp2 (methyl CpG binding protein 2)
- Usp46 (ubiquitin specific peptidase 46)
- Gabra5 (gamma-aminobutyric acid type A receptor subunit alpha 5)
- Spire1 (spire-type actin nucleation factor 1)
- Taar4 (trace amine-associated receptor 4)
- Npy2r (neuropeptide Y receptor Y2)
- Eif4e (eukaryotic translation initiation factor 4E)
- Vdac1 (voltage-dependent anion channel 1)
- Esr2 (estrogen receptor 2)
- Ankfn1 (ankyrin-repeat and fibronectin type III domain containing 1)
- Morc1 (MORC family CW-type zinc finger 1)
- Nr2e1 (nuclear receptor subfamily 2, group E, member 1)
- Large1 (LARGE xylosyl- and glucuronyltransferase 1)
- Penk (proenkephalin)
- Grm7 (glutamate metabotropic receptor 7)
- Slc1a1 (solute carrier family 1 member 1)
- Pde8b (phosphodiesterase 8B)
- Vdac3 (voltage-dependent anion channel 3)
- Asic4 (acid sensing ion channel subunit family member 4)
- Bcl2 (BCL2, apoptosis regulator)
- Grik2 (glutamate ionotropic receptor kainate type subunit 2)
- Fbxl20 (F-box and leucine-rich repeat protein 20)
- Dpp4 (dipeptidylpeptidase 4)
